Organism: Homo sapiens
Source: Harmonizome dataset Reactome Pathways 2014
Set type: pathway

Genes (83):
NGEF ARHGEF9 UBA52 RHOA ARHGEF16 CASP2 UBC ARHGEF4 ARHGDIA RPS27A ARHGEF1 APH1A FGD3 MAG FGD2 RTN4 ARHGEF18 RELA SOS1 IRAK1 FGD4 NFKBIA IKBKB PRDM4 VAV1
TRAF6 MYD88 ARHGEF11 BCL2L11 TRIO HDAC1 NET1 AKAP13 ARHGEF3 ITSN1 NGFR HDAC2 YWHAE ARHGEF7 ARHGEF12 VAV2 AATF NCSTN KALRN VAV3 TIAM2 PSEN2 NGF RASGRF2 APH1B
RIPK2 SORCS3 CASP3 OBSCN PRKCI SQSTM1 ARHGEF6 OMG ARHGEF17 ECT2 ADAM17 NFKB1 SOS2 BEX3 SMPD2 ITGB3BP PLEKHG5 PSENEN MAPK8 RAC1 HDAC3 ABR FGD1 MAGED1 LINGO1
BAD UBB MCF2L PLEKHG2 ARHGAP4 TIAM1 ARHGEF2 MCF2

Gene list: p75 NTR receptor-mediated signalling
Link: http://www.reactome.org/PathwayBrowser/#/R-HSA-193704
